Cell type: Brush cell (Tuft cell), Epithelium
Species: Homo sapiens
Database: CellMarker 2.0
Cell Ontology: CL:0002204
Papers: Dissecting the cellular specificity of smoking effects and reconstructing lineages in the human airway epithelium. Nature communications 2020 (PMID 32427931)
Tissue: Epithelium
Condition: normal

Marker genes (1):
- POU2F3 (POU class 2 homeobox 3): experiment (PMID 32427931)
